Organism: Sus scrofa
Source: Gene Ontology annotations
Aspect: molecular function
Further genes annotated only to more specific terms: 1047
Evidence codes: IBA biological aspect of ancestor; IEA electronic annotation

Genes annotated directly (1):
- CHD1L (chromodomain helicase DNA binding protein 1 like): enables, IBA; IEA

Genes annotated directly: enables, IEA (720):
DCLK1, GRK1, EPHA4, ABCC5, PLK2, NEK1, LIMK2, EPHA5, KIF3A, KIF14, RAD54L, PIP4K2B, MATK, DHX34, AXL, STK32C, ITK, TAOK1, TSSK1, DDR1, STK26, KIF22, MAP3K1, NLRP9, HUNK,
PALS2, CHFR, EPHB3, MAP3K5, RIMKLA, CHD9, ABCG8, HIPK3, KIF2A, MARS2, DAPK1, KIF18B, KIF27, AARS2, EPHA3, SLK, BRSK2, NLRP12, PRKCD, ABCA12, OXSR1, CAMK2A, FARS2, DHX15, CAMK1G,
A0A287A1E6, ACACA, ATP11A, HFM1, MAP2K2, PALS1, ABCC10, CSNK1G2, BTK, IFIH1, NIM1K, PAK2, SNRNP200, PHKG1, PRKCB, BUB1, FLT4, NUAK1, ATP2A3, FLT3, PTK2B, MAP4K2, CDK8, TARS2, BMPR1B,
SGK1, RPS6KA1, ABCA5, ABCC6, MAP2K1, FGFR2, RMI1, CENPE, CDC7, ATP8B4, APLF, TLK1, PIM1, ABCA3, SMARCA4, CAMK4, TLK2, TNK1, VRK1, MAGI1, CIT, RAD54B, FGFR1, MAGI3, MYLK3,
MAP3K10, I3LV60, IMPDH2, CDK2, TWNK, TBK1, RPS6KA4, ATP13A1, SMARCAL1, CAMK1, RPS6KA3, ATP10A, LOC110261142, GRK4, EGFR, STK38L, NARS1, MOK, TARS1, MAK, YES1, PRKCZ, CDC42BPB, GSK3A, ATP2C2,
JAK1, KIF11, DALRD3, INSRR, QARS1, DARS2, PAK4, TPST1, A0A5G2RBJ3, DDX46, ATP9A, CDK15, DHX36, MPP7, ABCA16, KIF19, CHUK, ATP10B, CDKL5, AKT1, LCK, PRKD2, DDX5, FGFR4, BMPR1A,
CDK6, FARSB, PRKACA, PIP5K1B, DDX53, STK17B, DYRK4, PIP5K1A, GFOD1, SKIC2, VARS2, MCCC1, INSR, ROS1, STK17A, GRK6, BLK, DDX52, PRKACB, MAP3K9, LOC100156421, KIF12, PRKD3, DMC1, TDRD9,
ULK1, DDX54, CHD2, ASCC3, ACVR1C, CHD6, PIP4K2A, LARS1, ATP7A, LOC100152536, TAP2, TAOK3, DAPK3, PIM2, BRIP1, CSK, TESK2, HIPK2, KIF1B, FES, MYO3B, TESK1, RIPK4, ABCB10, ATP2B4,
MAPK7, CDK14, DYRK1B, WEE2, RAF1, NEK3, EP400, STK36, ABCC13, EPHB4, CDK19, BRAF, EPHA7, ABCA4, DLG2, EPHA2, KIF20B, WRN, PDPK1, CDK5, KIF23, DARS1, SGK3, DDX21, AURKB,
LOC100518860, ATRX, DHX9, DCLK3, PRKD1, POLE, KIF3C, MYLK4, LOC100517850, RET, PAK6, BLVRA, ATP10D, KIF26A, DHX40, DDX28, NEK8, VARS1, CDK3, LMTK3, ABCA13, ABCC3, DHX29, DDX51, PRKCA,
ABCA6, SIK1, ATP8B2, PKMYT1, ABCG1, ABCG5, TTBK1, NLRP4, SMARCA1, CLK4, NUAK2, PLK4, ATP7B, KIF26B, SRPK1, TYK2, MAP4K5, MAP2K3, DDX1, AARSD1, CSNK1D, DHX37, CAMK1D, ABCD4, TEC,
KIF5B, NLRP12L, STK10, MYLK2, A0A8W4F9T1, CLK1, LRRK2, TJP1, DLG4, STK33, DDX31, MAPKAPK3, LRGUK, ATP2B3, OBSCN, CAMKK1, NLRP11, ACVRL1, DDX27, MAP2K6, ABCC8, DDX49, PNCK, DMPK, CLK2,
EIF2AK4, LOC110259833, DDX42, A0A8W4FLF1, F1RTW9, CDC42BPA, ABCB6, WEE1, DHX57, PKN2, FER, STK24, KIFC3, PLK1, ABCD3, HLTF, A0A287AYW1, MAGI2, KIF7, MPP2, MAP3K14, CILK1, FGR, NT5C1B, IGF1R,
DHX35, DDX11, BLM, SRC, DDX41, FGFR3, KIF1A, ABCB5, ADSS2, MAPK1, NLK, MAP3K7, CDK18, FARSA, MAP2K5, MAPK11, MAP4K3, ERCC2, TSSK4, IRAK1, ABCC12, KIF16B, EPHB2, PLK5, SUCLA2,
MAPK14, CDK20, ATP2B2, ATP13A4, TEK, ABCG4, SRCAP, CHD4, GSK3B, DDX6, EXOSC10, NLRP5, KIF2C, ERCC6L, EARS2, RAD54L2, MPP4, ERBB4, KIF17, MST1R, ABCC11, ACVR1, DDX59, A0A8W4FFV6, PAK5,
DDX23, DDX25, HIPK1, DYRK3, AKT3, RTEL1, CSF1R, ABCA7, ATP4A, NEK10, MTREX, CDKL1, ABCA14, PDGFRA, DDX19B, MAPKAPK2, CDK9, MAPK15, DHX33, KIF1C, TSSK6, CDK7, PDIK1L, CAD, HCK,
CPS1, PRKCG, TGFBR2, GUK1, CARNS1, CDK12, DHDH, ZRANB3, CIITA, NT5C1A, KIF5C, LOC106505329, CARS2, IARS1, DDX3X, STK4, RARS1, TSSK3, ABCD2, DDX47, PIP4K2C, SARS1, SMARCA5, CSNK1G1, RRM1,
LIMK1, INO80, A0A900QS94, MAP3K4, ATP1A3, NT5E, DDX60, CDK10, RPS6KA5, NLRP7, PRKAA1, KIF13A, ABCE1, GART, ATP2A2, RAD51, ABCC1, SIK2, SYK, LOC110255845, TARS3, CAMKK2, LYN, NOD2, EPHB1,
LOC100621492, PIKFYVE, ATP1A1, ATP11C, STK3, LOC100524144, PRKG1, CSNK1A1, TSSK2, F1SV16, MAP4K1, MARK3, CSNK2A2, ABCB9, ABL2, CLNS1A, ABCA2, MPP3, EPRS1, POLR2D, DDX20, EIF4A2, A0A8W4FKI6, ATP11B, ATP13A2,
ABCB7, ABL1, PTK6, ACVR1B, TEP1, TNNI3K, PARS2, ABCC9, AURKC, GMPS, ATP1A4, DYRK2, ABCG2A, PIP5KL1, ATP1A2, MAPK6, ABCB11, NLRP8, NARS2, CDKL2, REV3L, MARS1, YTHDC2, CDKL3, CHEK1,
RPS6KB2, DDX55, KDR, BTAF1, KIF20A, CDK13, DDX17, DLG5, YARS2, RECQL, KIFC1, SNRK, IARS2, ERCC3, CAMK2B, CSNK2A1, KIF4A, PRKCQ, IKBKE, STK11, PC, KIFC2, ATP9B, KIF9, STK32B,
MRPL39, TNK2, CHD8, NLRP3, KIF5A, MAP3K21, ERCC6L2, DHX30, ABCD1, PIM3, SBK2, FLT1, NLRP6, EIF2AK1, GFOD2, NTRK3, SRPK3, CDK17, PDGFRB, PHKG2, HASPIN, ATP12A, MAP3K15, CHD1, TAOK2,
DHX58, DDX43, DDX39A, ATP8A1, TJP2, EIF4A1, ABCF2, POLQ, MINK1, ABCA9, TTF2, SRPK2, RPS6KA6, JAK3, RARS2, CHD5, SARS2, DDX18, CARS1, LOC100738425, PRKG2, CDK1, DICER1, FANCM, PASK,
PKN1, MAP3K2, RECQL4, LATS2, KIF3B, POLD1, CDC42BPG, MAP2K4, MKNK1, PCCA, NLRP13, BMX, NEK7, DDX4, ABCF3, FRK, RPS6KA2, CAMK2G, CFTR, DDX56, TXK, DCLK2, HELLS, DLG1, PRKCE,
WARS2, LOC106504268, ATP13A3, KIF21A, ABCA1, EPHA8, AARS1, MARK1, DLG3, WARS1, MARK2, TYRO3, MAPK12, RPS6KB1, MELK, TJP3, NLRC5, ULK3, ATP8B1, PKN3, TGFBR1, CHD7, NLRX1, ATP2A1, ORC4,
LARS2, F1SBY7, TNIK, ATP13A5, ABCB1, ACACB, CDK16, PSKH1, HIPK4, DAPK2, A0A8W4F929, MUSK, ULK2, STK35, GRK5, KIF2B, ERBB2, BMPR2, KIF15, ABCB8, MAP3K6, CSNK1E, ABCC2, HELQ, EIF2AK2,
MYLK, CAMK2D, TAP1, RIGI, KIF18A, CSNK1G3, NTRK1, LMTK2, CASK, LOC100153359, SGK2, POLA1, ROCK1, CHD3, LMTK1, RAD51C, GRK2, LOC100625134, RECQL5, LOC100513119, CLK3, MAP3K19, DSTYK, STK25, GRK3,
CDKL4, IMPDH1, ABCA8, MARK4, RIPK3, KIT, GARS1, MERTK, PIP5K1C, DHX8, MAP3K11, NLRC3, SMARCAD1, DDX50, EPHA6, SRMS, KARS1, DYRK1A, PTK2, ATP2B1, DDX24, LOC102167784, STK32A, PLK3, ATP2C1,
RIMKLB, MKNK2, KIF24, AKT2, MAPK3, ATP8B3, ADSS1, NTRK2, A0A287AE00, MAPK4, TIE1, EPHA1, MAPK13, YARS1, STK38, LOC100523747, PRKCH, PAK3, KIF21B, DHX38

GO term: nucleotide binding
Binding to a nucleotide, any compound consisting of a nucleoside that is esterified with (ortho)phosphate or an oligophosphate at any hydroxyl group on the ribose or deoxyribose.
Identifier: GO:0000166
Parent terms: is a nucleoside phosphate binding; is a heterocyclic compound binding
Child terms with annotated genes: methyl-CpG binding (21); purine nucleotide binding (1656); pyrimidine nucleotide binding (3); cyclic nucleotide binding (25); ribonucleotide binding (1587); flavin adenine dinucleotide binding (81)
